Gene set: vascular stenosis
Species: Mus musculus (genes given as human orthologs)
Database: Harmonizome dataset MPO Gene-Phenotype Associations
Description: a stricture or occlusion of a lumen of vascular tissue (Mammalian Phenotype Ontology, MP_0005412)
Link: http://www.informatics.jax.org/searches/Phat.cgi?id=MP:0005412
Set type: phenotype
Association: gene-phenotype associations from phenotyping studies of knockout mice
Measurement: association by various assays depending on phenotype

Genes (25):
- ABCC9 (ATP binding cassette subfamily C member 9)
- ADIPOQ (adiponectin, C1Q and collagen domain containing)
- APLN (apelin)
- APOE (apolipoprotein E)
- CCM2 (CCM2 scaffold protein)
- CITED2 (Cbp/p300 interacting transactivator with ED-rich tail 2)
- CXCR4 (C-X-C motif chemokine receptor 4)
- DLL1 (delta like canonical Notch ligand 1)
- DLL4 (delta like canonical Notch ligand 4)
- DNAI1 (dynein axonemal intermediate chain 1)
- EFEMP2 (EGF-like fibulin extracellular matrix protein 2)
- ELN (elastin)
- GATA4 (GATA binding protein 4)
- GATA5 (GATA binding protein 5)
- GPER1 (G protein-coupled estrogen receptor 1)
- HEY2 (hes related family bHLH transcription factor with YRPW motif 2)
- IL1RN (interleukin 1 receptor antagonist)
- LOX (lysyl oxidase)
- PSEN1 (presenilin 1)
- PTGIR (prostaglandin I2 receptor)
- RRAS (RAS related)
- RXRA (retinoid X receptor alpha)
- SGCB (sarcoglycan beta)
- SGCD (sarcoglycan delta)
- ZFPM2 (zinc finger protein, FOG family member 2)
